Organism: Rattus norvegicus
Source: Rat Genome Database disease ontology annotations
Evidence codes: ISO sequence orthology

Genes annotated directly (1):
- Cd4 (Cd4 molecule): ISO from OMIM; ISO from ClinVar PMID:28492532

Disease: immunodeficiency 79
A T cell deficiency characterized by childhood onset of recurrent and recalcitrant skin warts due to uncontrolled viral infection with human papillomavirus and absence of the CD4 antigen on T cells, monocytes, and dendritic cells that has material basis in homozygous or compound heterozygous mutation in CD4 on chromosome 12p13.
Identifier: DOID:0112277
Synonyms: IMD79
Parent terms: is a autosomal recessive disease; is a T cell deficiency
